PTTG2 (Homo sapiens): relations recorded in curated interaction databases

PTTG2 interacts with AGR2 (IntAct/BioGRID) [PMID 32296183]; APP (BioGRID) [PMID 21244100, 21832049]; CRYAA (BioGRID) [PMID 24453475]; CSNK2B (IntAct/BioGRID) [PMID 32296183]; EML2 (IntAct/BioGRID) [PMID 32296183]; PRR20A (BioGRID) [PMID 32296183]; PRR20B (BioGRID) [PMID 32296183]; PRR20C (BioGRID) [PMID 32296183]; PRR20D (IntAct/BioGRID) [PMID 32296183]; PRR20E (BioGRID) [PMID 32296183]; RCOR3 (IntAct/BioGRID) [PMID 32296183]; RIPPLY1 (IntAct/BioGRID) [PMID 32296183]; SUOX (IntAct/BioGRID) [PMID 32296183].